Gene list: Anaplastic oligodendroglioma
Species: Homo sapiens
Database: Enrichr library Rare Diseases GeneRIF Gene Lists
Set type: genes associated with a disease
Resource: https://www.ncbi.nlm.nih.gov/gene/about-generif

Genes (180):
MLH3, FGF2, RB1, NF1, BECN1, DMBT1, LRIG3, ARHGDIA, HRAS, MIR10B, RYK, BAG1, SLC39A9, SSTR2, MMP14, GSTM1, TNF, EGFR, PARVG, RCOR1, ATRX, TGFB2, ADAM12, POLD1, MTDH,
H3-4, FUBP1, MDM2, KCNA5, WNT5A, STMN1, CDK4, MYC, ERCC1, IDH1, ERCC2, DIRAS3, TCF12, DAPK1, BCL2, WT1, PDGFRA, BRAF, XPO7, INA, GDI1, EMP3, AJAP1, PTN, RTN4,
GFOD3P, WIF1, BICRA, MBP, EGF, SLC12A1, CHI3L1, SMARCA4, KIF1B, CCR2, LGALS1, HPSE, PER2, CITED4, MSH6, SOX17, PBXIP1, GFAP, SMARCB1, AKT1, PEG3, ATAD3B, HSPB1, FGFR1, PDGFA,
PTX3, BDNF, GLUD2, MET, DCX, GJA1, SOX10, NOP53, CAV1, TP73, GSTT1, ZAR1, RBPJ, CDK6, KCNA3, TP53, CCND1, MKI67, SLC39A11, EDNRB, CCL2, PTEN, IFNG, GLUL, NUP107,
MIF, ESR2, ILK, BHLHE40, ITGB1, KIAA1549, NOVA1, SLC9A1, LRIG1, IDH2, CDKN2B-AS1, CREB1, TERT, ANXA1, KLF6, TFAP2A, SOX6, MGMT, BEX2, PCNA, LHX3, UGT8, NOTCH2, KIT, PIK3C2B,
EZH2, MAL2, IL10, LRIG2, SLC30A9, CIC, GDF15, MDM4, EHMT2, OLIG2, PRKN, PRAF2, ATAD3A, PDE4A, PRDX6, TNC, SLC39A4, ATAD2B, PTGS2, MIR137, REST, NLGN3, HMOX1, MTHFR, DUT,
PIK3CA, NKX2-2, CD99, ROR2, HSPA1A, LMO1, AGER, HOTAIR, MMP9, CD44, LEO1, ITSN2, DFFB, HIF1A, PDGFB, VEGFA, CDKN2A, ADAMTS13, IGFBP2, SMARCA2, SLC5A8, FASN, PTPRZ1, GPC1, ID2,
POLE, MIR218-1, GSTP1, CA9, PAX6
